idiopathic generalized epilepsy 20
Mus musculus, Alliance of Genome Resources disease annotations

A generalized epilepsy characterized by partial epilepsy, with onset usually early in the first decade of life, that evolves to include complex partial seizures and secondary generalized tonic-clonic seizures associated with focal, and sometimes diffuse, EEG abnormalities that has material basis in compound heterozygous mutation in the ZFHX3 gene on chromosome 16q22.

Identifier: DOID:0070783
Synonyms: EIG20
Parent terms: is a autosomal recessive disease; is a Idiopathic Generalized Epilepsy
Evidence codes: IEA electronic annotation

Associated genes (1):
- Zfhx3 (zinc finger homeobox 3): implicated via orthology, IEA based on ZFHX3 (Hsa)
